Gene set: Autosomal dominant spastic paraplegia type 31 ORPHA:101011
Species: Homo sapiens
Database: Enrichr library Orphanet Augmented 2021
Set type: genes associated with a disease
Resource: http://www.orphadata.org/

Genes (101):
- ABCC8 (ATP binding cassette subfamily C member 8)
- ADCY1 (adenylate cyclase 1)
- ADCY5 (adenylate cyclase 5)
- ADGRA1 (adhesion G protein-coupled receptor A1)
- ADGRL3 (adhesion G protein-coupled receptor L3)
- AIF1L (allograft inflammatory factor 1 like)
- AKAP6 (A-kinase anchoring protein 6)
- ANK2 (ankyrin 2)
- AQP4 (aquaporin 4)
- ASTN1 (astrotactin 1)
- ASXL3 (ASXL transcriptional regulator 3)
- ATP9A (ATPase phospholipid transporting 9A)
- ATRNL1 (attractin like 1)
- CADM2 (cell adhesion molecule 2)
- CAMK2B (calcium/calmodulin dependent protein kinase II beta)
- CAP2 (cyclase associated actin cytoskeleton regulatory protein 2)
- CERS1 (ceramide synthase 1)
- CKB (creatine kinase B)
- CLSTN2 (calsyntenin 2)
- CLVS2 (clavesin 2)
- CNTFR (ciliary neurotrophic factor receptor)
- COBL (cordon-bleu WH2 repeat protein)
- CPE (carboxypeptidase E)
- CSPG5 (chondroitin sulfate proteoglycan 5)
- CSRNP3 (cysteine and serine rich nuclear protein 3)
- CTNND2 (catenin delta 2)
- CXXC4 (CXXC finger protein 4)
- DCLK1 (doublecortin like kinase 1)
- DLG2 (discs large MAGUK scaffold protein 2)
- DUSP26 (dual specificity phosphatase 26)
- EFNB3 (ephrin B3)
- EPB41L1 (erythrocyte membrane protein band 4.1 like 1)
- EPHA7 (EPH receptor A7)
- ERBB4 (erb-b2 receptor tyrosine kinase 4)
- ERC2 (ELKS/RAB6-interacting/CAST family member 2)
- FAM13C (family with sequence similarity 13 member C)
- FGF12 (fibroblast growth factor 12)
- GRIA2 (glutamate ionotropic receptor AMPA type subunit 2)
- GUCY1A2 (guanylate cyclase 1 soluble subunit alpha 2)
- HCN4 (hyperpolarization activated cyclic nucleotide gated potassium channel 4)
- HMGCLL1 (3-hydroxy-3-methylglutaryl-CoA lyase like 1)
- HS6ST2 (heparan sulfate 6-O-sulfotransferase 2)
- HS6ST3 (heparan sulfate 6-O-sulfotransferase 3)
- HSPA12A (heat shock protein family A (Hsp70) member 12A)
- JPH1 (junctophilin 1)
- KALRN (kalirin RhoGEF kinase)
- KCNC1 (potassium voltage-gated channel subfamily C member 1)
- KCNJ4 (potassium inwardly rectifying channel subfamily J member 4)
- KCNQ2 (potassium voltage-gated channel subfamily Q member 2)
- KIF1A (kinesin family member 1A)
- KIF1B (kinesin family member 1B)
- LIFR (LIF receptor subunit alpha)
- LIMCH1 (LIM and calponin homology domains 1)
- LINGO1 (leucine rich repeat and Ig domain containing 1)
- LONRF2 (LON peptidase N-terminal domain and ring finger 2)
- LRP1B (LDL receptor related protein 1B)
- LRRTM3 (leucine rich repeat transmembrane neuronal 3)
- MAGI1 (membrane associated guanylate kinase, WW and PDZ domain containing 1)
- MAP1B (microtubule associated protein 1B)
- MAP2 (microtubule associated protein 2)
- MAP6 (microtubule associated protein 6)
- MAPK4 (mitogen-activated protein kinase 4)
- MAPT (microtubule associated protein tau)
- MARK1 (microtubule affinity regulating kinase 1)
- NDRG4 (NDRG family member 4)
- NEBL (nebulette)
- NGRN (neugrin, neurite outgrowth associated)
- NKAIN1 (sodium/potassium transporting ATPase interacting 1)
- NOS1AP (nitric oxide synthase 1 adaptor protein)
- NSG2 (neuronal vesicle trafficking associated 2)
- PBX1 (PBX homeobox 1)
- PCDH19 (protocadherin 19)
- PCLO (piccolo presynaptic cytomatrix protein)
- PCP4 (Purkinje cell protein 4)
- PHYHIPL (phytanoyl-CoA 2-hydroxylase interacting protein like)
- PPFIA2 (PPFI scaffold protein A2)
- PPM1E (protein phosphatase, Mg2+/Mn2+ dependent 1E)
- PPP1R9A (protein phosphatase 1 regulatory subunit 9A)
- PREPL (prolyl endopeptidase like)
- PRKAA2 (protein kinase AMP-activated catalytic subunit alpha 2)
- RAB6B (RAB6B, member RAS oncogene family)
- RBFOX1 (RNA binding fox-1 homolog 1)
- REEP1 (receptor accessory protein 1)
- RIIAD1 (regulatory subunit of type II PKA R-subunit domain containing 1)
- RIMS4 (regulating synaptic membrane exocytosis 4)
- SEPTIN3 (septin 3)
- SH3GL2 (SH3 domain containing GRB2 like 2, endophilin A1)
- SLC25A4 (solute carrier family 25 member 4)
- SLC35F1 (solute carrier family 35 member F1)
- SNAP25 (synaptosome associated protein 25)
- SNAP91 (synaptosome associated protein 91)
- STOX2 (storkhead box 2)
- SULT4A1 (sulfotransferase family 4A member 1)
- SYT7 (synaptotagmin 7)
- TMEM178B (transmembrane protein 178B)
- TMEM179 (transmembrane protein 179)
- TMEM59L (transmembrane protein 59 like)
- TTLL7 (tubulin tyrosine ligase like 7)
- UBE2QL1 (ubiquitin conjugating enzyme E2 QL1)
- WNK2 (WNK lysine deficient protein kinase 2)
- ZNF704 (zinc finger protein 704)
